Organism: Danio rerio
Source: ZFIN single-gene phenotypes, by affected structure or process
Aspect: biological process

Genes whose perturbation gives this phenotype (1):
- egfl7 (EGF like domain multiple 7): (increased process quality) AB + MO1-egfl7 ZDB-PUB-190616-2

Further genes annotated to more specific terms (52):
apobec2a apobec2b ascl1a atf6 atp6v0ca atp6v1h cep164 cep290 clint1a cnot1 ddx18 dnajb6b dtl eftud2 eif3d fkrp fktn gba1 gon4lb iars1 lig3 lig4 lmna ocrl ogg1
pcgf1 pmm2 polg polg2 polr2d polr2g psm6 psm7 rad51 rad52 rpl11 scfd1 sec13 sec63 selenoh smarcad1a smc1al smo snrpd1 spns1 sprtn tars1 terf2 tert tp53
trappc11 ybx1

Phenotype: cellular response to stress
Any process that results in a change in state or activity of a cell (in terms of movement, secretion, enzyme production, gene expression, etc.) as a result of a stimulus indicating the organism is under stress. The stress is usually, but not necessarily, exogenous (e.g. temperature, humidity, ionizing radiation).
Identifier: GO:0033554
Parent terms: is a response to stress; is a cellular response to stimulus
Child terms with annotated genes: DNA damage response (15); neuron projection regeneration (3); cellular response to heat (1); response to endoplasmic reticulum stress (12); cellular response to topologically incorrect protein (9); regulation of translation in response to stress (1); cellular response to chemical stress (1); cellular response to hypoxia (2); cellular senescence (19); integrated stress response signaling (1)
